GO term: CoA-ligase activity
Species: Escherichia coli K-12
Database: Gene Ontology annotations
Description: Catalysis of the reaction: substrate + ATP + CoASH = AMP + diphosphate + substrate-CoA.
Identifier: GO:0016405
Parent terms: is a acid-thiol ligase activity
Child terms with annotated genes: acetyl-CoA synthetase activity (1); succinate-CoA ligase activity (4); o-succinylbenzoate-CoA ligase activity (1); phenylacetate-CoA ligase activity (1); carnitine-CoA ligase activity (1); crotonobetaine-CoA ligase activity (1); fatty acid-CoA ligase activity (5)
Aspect: molecular function
Evidence codes: IBA biological aspect of ancestor; IEA electronic annotation; IMP mutant phenotype

Genes annotated directly (5):
- caiC (carnitine--CoA ligase): enables, IEA
- entE (2,3-dihydroxybenzoate-AMP ligase): enables, IBA
- fadD (long-chain-fatty-acid--CoA ligase): enables, IBA
- fadK (medium-chain-fatty-acid--CoA ligase): enables, IBA
- paaK (phenylacetate-CoA ligase): enables, IMP PMID:9748275

Further genes annotated to more specific terms (8):
prpE, sucD, yahF, menE, aas, sucC, acs, AllF
